Disease: Charcot-Marie-Tooth Disease Type 2A2
Species: Rattus norvegicus
Database: Rat Genome Database disease ontology annotations
Description: A Charcot-Marie-Tooth disease type 2 that has material basis in heterozygous mutation in the MFN2 gene on chromosome 1p36.2.
Identifier: DOID:9004551
Synonyms: Charcot-Marie-Tooth Disease, Axonal, Type 2A2; CHARCOT-MARIE-TOOTH DISEASE, NEURONAL, TYPE 2A2; Charcot-Marie-Tooth disease type 2A2; Charcot-Marie-Tooth neuronal type 2A2; CHARCOT-MARIE-TOOTH NEUROPATHY, TYPE 2A2; Charcot-Marie-Tooth neuropathy type 2A2
Parent terms: is a Charcot-Marie-Tooth Disease, Type 2A
Child terms with annotated genes: Charcot-Marie-Tooth disease type 2A2A (2); Charcot-Marie-Tooth disease type 2A2B (1)
Evidence codes: ISO sequence orthology

Genes annotated directly (2):
- Dhtkd1 (dehydrogenase E1 and transketolase domain containing 1): ISO from ClinVar PMID:23141294
- Mfn2 (mitofusin 2): ISO from CTD; ISO from ClinVar PMID:10732809; ISO from ClinVar PMID:15549395; 1 more
